Organism: Homo sapiens
Source: Harmonizome dataset COMPARTMENTS Curated Protein Localization Evidence Scores
Set type: cellular component
Association: protein-cellular component associations by integrating evidence from manual literature curation
Measurement: association by literature curation

Genes (15):
SMARCC2, ARID1B, ACTL6A, SMARCA4, SMARCA2, SMARCD1, SMARCD2, SMARCD3, SMARCB1, SMARCE1, SMARCC1, ARID1A, RB1, NCR1, ACTL6B

Gene list: swi/snf complex
A SWI/SNF-type complex that contains nine or more proteins, including both conserved (core) and nonconserved components; the Swi2/Snf2 ATPase is one of the core components. (Gene Ontology, GO_0016514)
